Organism: Homo sapiens
Source: Harmonizome dataset GO Biological Process Annotations 2015
Set type: biological process

Genes (10):
PRODH PYCR3 PRODH2 PYCR1 OAT DAO PYCR2 NOXRED1 ALDH18A1 ALDH4A1

Set: proline metabolic process
The chemical reactions and pathways involving proline (pyrrolidine-2-carboxylic acid), a chiral, cyclic, nonessential alpha-amino acid found in peptide linkage in proteins. (Gene Ontology, GO_0006560)
Link: http://amigo.geneontology.org/amigo/term/GO:0006560
